Organism: Mus musculus
Source: RegNetwork

Targets (321):
4933405L10Rik, AA986860, Abcb7, Abhd6, Abl2, Acyp2, Adam10, Adamts5, Adamts6, Aebp2, Aff2, Agfg1, Ago1, Ahi1, Aifm3, Akap7, Akt3, Als2, Amot, Angptl1, Ank3, Ankrd40, Ap2b1, Appl1, Arhgap6,
Arhgef9, Asap3, Ascc1, Asph, Atp6v1a, Atxn3, B3gnt5, BC013529, BC021785, BC094916, Birc6, Bmal1, Bmp2k, Brd4, C2, Cald1, Cap1, Capsl, Carf, Cask, Cbx5, Ccar1, Ccdc70, Ccl4, Ccnyl1,
Cct7, Cd164, Cd24a, Cd6, Cdc27, Cdkn2c, Cdv3, Cecr2, Celf4, Celsr2, Cenpn, Cep43, Chgb, Ciao2b, Clec2m, Clec4f, Cltc, Cltrn, Cnksr3, Cnppd1, Colgalt1, Cox7a2l, Csnk2a1, Ctbp2, Ctdspl2,
Cwc27, Cyria, D5Ertd579e, Dcaf12, Dcbld2, Defb25, Dennd2c, Dhdds, Dhx40, Dld, Dmac1, Dmrtc2, Dok4, Dph2, Dstn, Dusp26, Dyrk1a, E2f5, Ech1, Eda, Egln2, Ehmt2, Eif2d, Elapor2, Eya1,
Fam3c, Fancl, Fbln1, Fbxl19, Fbxo33, Fermt2, Fggy, Fign, Fmr1, Fnbp1l, Fndc1, Fnta, Foxn3, Foxo3, Foxp2, Frmd4b, Ftdc1, Fut9, Gfpt2, Gid4, Glt8d1, Gmppb, Gpbp1, Gprin3, Gpx5,
Grm5, Gtf3a, Hectd1, Hecw2, Herc6, Hexa, Hnrnph1, Hsd3b3, Hspd1, Idh3b, Ift43, Il10, Il22, Il7r, Insl6, Iqcm, Ist1, Itga8, Itgb6, Itsn2, Kctd21, Khdrbs1, Kir3dl1, Kitl, Lpxn,
Lrp6, Lrrc58, Lrrc69, Lrrc8d, Lrrtm3, Lrtm1, Macir, Map3k13, Mecp2, Mef2c, Meioc, Mfap5, Mid2, Mims1, Mindy2, Mrpl3, Msi2, Myo1f, Naa15, Ncoa3, Ncstn, Ndst2, Nell2, Nfatc3, Nfia,
Nfu1, Nlgn1, Nnat, Noazfp, Nrip1, Ntng1, Nudt10, Odz3, Onecut2, Os9, Pcdh10, Pde6d, Pde9a, Peli2, Phf6, Phkb, Phldb1, Picalm, Pitx2, Plscr1l1, Pou4f2, Pramel17, Prkca, Prpf4b, Prrx1,
Prss40, Psmg1, Ptgr3, Purg, Qki, Rabgap1l, Rad1, Rad51d, Raly, Rap2c, Rasgef1b, Rasgef1c, Rb1, Rbms3, Rc3h2, Rela, Rgl1, Rictor, Rlim, Rnd1, Rnf11, Rnf111, Rnf215, Rpp30, Rpsa,
Rragc, Rras, Rras2, Rwdd1, Sapcd1, Sars1, Scai, Scamp1, Scn9a, Sdc2, Sdccag8, Sec11a, Selenoi, Sema6a, Serpina3a, Sigmar1, Skap1, Slc16a2, Slc25a27, Slc25a35, Slc46a3, Smap1, Smarcd1, Smg7, Snx25,
Socs7, Sohlh2, Son, Sox6, Spata6, Spp1, Sprr2i, Sprr2j-ps, Stoml2, Strbp, Stxbp1, Stxbp5, Suv39h2, Suz12, Syt9, Tanc2, Taok1, Tbc1d23, Tbl1xr1, Tent4b, Terf2, Tet3, Tfap2d, Tgfbr1, Thbs1,
Thoc2, Tlk2, Tmem165, Tmem178b, Tmem260, Tnc, Tnf, Tnrc6b, Tomm70a, Tpk1, Tpp1, Trim28, Trpc3, Tspan8, Tssk2, Ttc13, Ttc39c, Ttll13, Ttll3, Ube2d3, Ube2e2, Ube2z, Usp28, Vat1, Vax2,
Vma21, Vstm2a, Vta1, Wfdc3, Whr1, Wipf2, Xpr1, Ypel5, Ywhae, Ywhah, Zbtb34, Zc2hc1c, Zdhhc7, Zeb2, Zfp148, Zfp367, Zfp654, Zfyve1, Zmat3, Zmynd8, Zpld1

Regulator: mmu-miR-677-5p
